Transcription factor: Zbtb7a (zinc finger and BTB domain containing 7a)
Species: Mus musculus
Database: TFLink, small-scale evidence

Targets (6):
- Nfatc1 (nuclear factor of activated T cells, cytoplasmic, calcineurin dependent 1): inferred by curator [TRRUST]; PMID 29087512, 22308398
- Cdkn2a (cyclin dependent kinase inhibitor 2A): inferred by curator [TRRUST]; PMID 15662416, 29087512
- Comp (cartilage oligomeric matrix protein): inferred by curator [TRRUST]; PMID 15337766, 29087512
- Ccna2 (cyclin A2): inferred by curator [TRRUST]; PMID 14701838, 29087512
- Bcl2l11 (BCL2 like 11): inferred by curator [TRRUST]; PMID 19853566, 29087512
- Creb3 (cAMP responsive element binding protein 3): inferred by curator [TRRUST]; PMID 29087512, 23071095
